Disease: bradyopsia
Species: Homo sapiens
Database: Rat Genome Database disease ontology annotations
Description: A retinal disease characterized by the slower than usual adaptation of the eyes to changing light conditions.
Identifier: DOID:0050335
Synonyms: PERRS; prolonged electroretinal response suppression
Parent terms: is a autosomal recessive disease; is a retinal disease; is a Hereditary Eye Diseases
Child terms with annotated genes: bradyopsia 1 (1); bradyopsia 2 (1)
Evidence codes: EXP inferred from experiment; IAGP association of genotype and phenotype

Genes annotated directly (2):
- RGS9 (regulator of G protein signaling 9): EXP from CTD
- RGS9BP (regulator of G protein signaling 9 binding protein): IAGP from ClinVar; IAGP from ClinVar PMID:25741868
